Organism: Homo sapiens
Source: TransmiR v3, ChIP-seq

Level 1: binding at a predicted promoter (67):
hsa-mir-101-1 hsa-mir-101-2 hsa-mir-10392 hsa-mir-103a-2 hsa-mir-107 hsa-mir-11401 hsa-mir-1183 hsa-mir-12121 hsa-mir-12122 hsa-mir-12128 hsa-mir-12136 hsa-mir-1234 hsa-mir-1255b-2 hsa-mir-1284 hsa-mir-1301 hsa-mir-1302-10 hsa-mir-1302-3 hsa-mir-2467 hsa-mir-26a-2 hsa-mir-26b hsa-mir-3155a hsa-mir-3193 hsa-mir-3671 hsa-mir-3680-2 hsa-mir-4313
hsa-mir-4440 hsa-mir-4441 hsa-mir-4477a hsa-mir-4479 hsa-mir-4485 hsa-mir-4520-2 hsa-mir-455 hsa-mir-4633 hsa-mir-4648 hsa-mir-4660 hsa-mir-4672 hsa-mir-4726 hsa-mir-4728 hsa-mir-4734 hsa-mir-4757 hsa-mir-4761 hsa-mir-4785 hsa-mir-4793 hsa-mir-484 hsa-mir-4999 hsa-mir-5093 hsa-mir-558 hsa-mir-5696 hsa-mir-606 hsa-mir-6073
hsa-mir-6076 hsa-mir-608 hsa-mir-6080 hsa-mir-6506 hsa-mir-6724-2 hsa-mir-6744 hsa-mir-6753 hsa-mir-6773 hsa-mir-6775 hsa-mir-6810 hsa-mir-6859-2 hsa-mir-6862-2 hsa-mir-6867 hsa-mir-7-3 hsa-mir-885 hsa-mir-9898 hsa-mir-9986

Level 2: binding at a promoter supported by high-throughput data (65):
hsa-mir-6862-1, hsa-mir-3115, hsa-mir-6512, hsa-mir-6809, hsa-mir-625, hsa-mir-4506, hsa-mir-3128, hsa-mir-762, hsa-mir-4438, hsa-mir-7111, hsa-mir-5001, hsa-mir-1236, hsa-mir-1915, hsa-mir-6866, hsa-mir-6778, hsa-mir-30b, hsa-mir-4326, hsa-mir-5697, hsa-mir-1914, hsa-mir-33a, hsa-mir-4644, hsa-mir-877, hsa-mir-1273d, hsa-mir-4727, hsa-mir-5094,
hsa-mir-4503, hsa-mir-6843, hsa-mir-1253, hsa-mir-3680-1, hsa-mir-6865, hsa-mir-4263, hsa-mir-4448, hsa-mir-6859-3, hsa-mir-647, hsa-mir-5006, hsa-mir-4434, hsa-mir-5009, hsa-mir-6849, hsa-mir-6125, hsa-mir-578, hsa-mir-1266, hsa-mir-6780a, hsa-mir-591, hsa-mir-3150a, hsa-mir-939, hsa-mir-499a, hsa-mir-375, hsa-mir-6827, hsa-mir-6878, hsa-mir-1287,
hsa-mir-4782, hsa-mir-208b, hsa-mir-1303, hsa-mir-6516, hsa-mir-5192, hsa-mir-5000, hsa-mir-6864, hsa-mir-4435-1, hsa-mir-1278, hsa-mir-3189, hsa-mir-4721, hsa-mir-30d, hsa-mir-2909, hsa-mir-3662, hsa-mir-3651

Transcription factor: LCORL (ligand dependent nuclear receptor corepressor like)
